microRNA set: NAD biosynthetic process
Species: Homo sapiens
Database: miEAA, miRPathDB GO Biological process mature

microRNAs (1):
hsa-miR-223-3p
